Giant somatosensory evoked potentials
Homo sapiens, Human Phenotype Ontology gene annotations

An abnormal enlargement (i.e. increase in measured voltage) of somatosensory evoked potentials.

Identifier: HP:0001312
Synonyms: Giant SEPS
Parent terms: is a Abnormality of somatosensory evoked potentials

Genes with this phenotype in their diseases (6):
- EPM2A (EPM2A glucan phosphatase, laforin): Lafora disease (ORPHA:501, frequent)
- MARCHF6 (membrane associated ring-CH-type finger 6): familial adult myoclonic epilepsy 3 (OMIM:613608)
- NHLRC1 (NHL repeat containing E3 ubiquitin protein ligase 1): Lafora disease (ORPHA:501, frequent)
- SAMD12 (sterile alpha motif domain containing 12): epilepsy, familial adult myoclonic, 1 (OMIM:601068, 74/82)
- SEMA6B (semaphorin 6B): epilepsy, progressive myoclonic, 11 (OMIM:618876, 1/4)
- STARD7 (StAR related lipid transfer domain containing 7): epilepsy, familial adult myoclonic, 2 (OMIM:607876)
